GO term: intercellular transport
Species: Homo sapiens
Database: Gene Ontology annotations
Description: The movement of substances between cells.
Identifier: GO:0010496
Parent terms: is a transport
Child terms with annotated genes: vesicle-mediated intercellular transport (3); gap junction-mediated intercellular transport (6)
Aspect: biological process
Evidence codes: IEA electronic annotation; TAS traceable author statement

Genes annotated directly (1):
- CLDN16 (claudin 16): involved in, TAS PMID:10390358

Genes annotated directly: involved in, IEA (21):
ANKRD27, AP3D1, KIF16B, NUP160, RAB29, RAB32, RAB38, SLC30A2, SLC30A6, SNX1, SNX2, SNX32, SNX5, SNX6, TGFBRAP1, VPS11, VPS18, VPS39, VPS41, VTI1A, XPOT

Further genes annotated to more specific terms (9):
GJB4, ARC, GJB6, GJA8, MIP, EPHB2, GJA3, PEG10, GJB2
